ZNF764 (zinc finger protein 764)
Homo sapiens, ChEA3 tissue library, heart

Content: genes co-expressed with the factor in samples of this tissue

Co-expressed genes (300):
CENPO, HNF1A, C1orf210, AC005336.5, KCNH1, CD226, SLC22A2, PTMAP5, ZNF169, ZNF69, UBE3D, FTH1P11, MTCO1P53, PTMAP2, VPS37C, FAM110A, KIAA0513, SLC25A45, PCYT1B, METTL13, FLAD1, TAL1, WDR55, MTRNR2L5, GGA3,
RPF2, ST6GAL2, ATF7IP2, NUAK2, ANKRD40, IRF2, ANKRD13C, RAB35, SFSWAP, ATF1, SP3, SAP30BP, ADAMTSL2, ZFPM2, HEXIM1, CDT1, SAMHD1, RAB3A, RUFY1, SRD5A3, BAIAP2L1, UBE2V2, ZNF814, POLD1, RNF123,
DRG1, PPA2, CGRRF1, TXLNA, SPTLC1, USP49, FXYD5, XPO5, CD68, ARFGAP2, PMM2, PTGS1, ZMIZ1, DGCR2, DNTTIP2, SRSF4, GTF2IRD2, MCM5, AC113404.1, XRN1, SRSF1, ANKHD1, ARHGAP26, KDM3A, GLB1,
ANKRD28, MAP3K5, B4GALT5, ISOC1, U2AF2, RIOK3, NDUFS6, CFAP68, MXD4, NUMB, LARP4B, SPPL2A, SLIT2, LCOR, SMARCE1, ELOVL7, GSE1, MTURN, PPP4R2, PKHD1L1, FTH1P10, CAMK2D, ADIPOR1, DDX21, TYRO3,
CREBBP, SLC44A2, PDS5A, MED13, KDM5C, ARPP19, OGFRL1, WDR26, ARID1A, ARL6IP4, GLUL, CAVIN2, DKC1, OAZ1, MYLK, EIF3M, HSPA4, BTBD1, TGFB1, MTCO2P12, PLEKHJ1, SDHC, NFIX, ILF3, COPB2,
AC240274.1, ARL6IP5, H2AC12, MLYCD, RBM8A, TRAM1, SERINC3, MANF, PARP1, ZMYM2, RNF217, DCTN1, CNOT1, CALM3, FUS, NASP, USP15, RBM39, ARHGDIB, GARS1, PCM1, WARS1, GLS, TPM4, SERBP1,
CIRBP, UBAP2L, MTCO3P12, MAP7D1, ERICH3, KLF13, NBR1, TACC2, ADCY9, TAGLN2, ACSL1, SIAE, YWHAE, ZNF75A, YBX3, PPBP, SCAND3, HINT3, TMSB4X, ATP5MC3, CACNA1A, MTRNR2L6, CCNL1, NPM1P14, LAPTM4B,
VRK2, TARDBP, RP11-98D18.7, RP11-69M1.1, AC105443.2, MTCO3P24, MTCYBP28, RP1-125I3.4, RP11-846F4.10, RP11-746P2.5, RP11-373A6.1, OR1AA1P, RP11-303G3.9, RPS24P14, RP11-753E22.3, CTD-2537L20.1, RPS3AP35, RP1-81D8.5, LUZP4P1, CYCSP11, RP1-154J13.3, WFDC9, RP11-561N12.8, SLC9A3P2, MTND4P34,
RP11-489M13.3, RP11-234B24.5, OR5AW1P, RP11-689E3.2, RP11-98H4.4, RP11-726G23.12, RP11-185O21.1, NDUFS5P1, OR8G5, RP11-351E7.2, APOBEC3AP1, RP11-382N13.4, RPS27P22, GPR143YP, COX6CP15, RAC1P7, RP11-293G6__B.8, RP11-475D10.5, RP3-425C14.7, CTD-2218K11.3, SIGLEC30P, UBE2Q2P9, AC007326.12, RP11-529O20.2, PCNPP4,
RP11-655M14.14, RP11-88L20.1, MTHFD2P2, RP11-811I15.1, AC092646.1, RPL36P18, RP11-302K17.4, CTD-2266L18.1, RP1-305G21.1, OR56A4, RP11-313H3.1, RP11-56H16.1, RP11-693I21.1, AC018865.11, RP11-136I13.2, GALP, RP11-746P2.6, FKBP1AP3, PDCL2P1, NMNAT1P3, AC079987.2, RPS17P11, RP11-5A11.1, RPL26P31, HINT1P1,
KRT8P27, PGBD4P4, RP11-375N15.1, RP11-9M16.3, KB-226F1.5, CYCSP8, TRBV29OR9-2, RP11-895M11.2, CT45A10, OR52E8, TRIM77, SRD5A3P1, CRISP1, RP11-296L22.7, RP11-361A23.2, RP11-588L15.1, CAPNS1P1, KRT125P, SERPINB8P1, OR8G3, RP11-328P23.2, RP11-959F10.4, ANKRD60, RP11-58O3.1, DEFB134,
RP11-20B24.3, RP11-554D14.3, RP11-277J24.1, BRWD1P1, IL9, HSPD1P14, RP11-420H19.2, AC010975.2, EIF5P2, SFR1P2, RP5-1046G13.2, FOXR2, RP4-551E13.2, OR2AI1P, OR9K1P, RP11-698E18.1, IFNA11P, RP11-70K10.2, DEFB135, OTX2P1, CTB-23I7.1, RP3-344J20.1, RP11-500M10.1, MTND5P33, RP1-154J13.2
